somatic trunk mesoderm
Drosophila melanogaster, Alliance of Genome Resources curated wild-type expression

Outer layer of the trunk mesoderm that arises due to mitosis at the end of stage 10 (Campos-Ortega and Hartenstein, 1997). It will give rise to the segmentally-repeated body wall muscles and the fat body (Campos-Ortega and Hartenstein, 1997).

Identifier: FBbt:00000129
Parent terms: is a developing embryonic structure; is a primordium; part of trunk mesoderm

Genes expressed here (75):
- Act57B (Actin 57B): (embryonic stage 11, RNA in situ) PMID:11744367; (embryonic stage 12, in situ reporter) PMID:11744367; 2 more
- AhcyL2 (Adenosylhomocysteinase like 2): (embryonic stage, RNA in situ) PMID:2903049
- ap (apterous): (embryonic stage 11, in situ reporter) PMID:21179520
- Apt1 (Acyl-protein thioesterase 1): (embryonic stage, RNA in situ) PMID:18719403
- ara (araucan): (embryonic stage 12, immunohistochemistry) PMID:21811416
- betaTub60D (beta-Tubulin at 60D): (dorsal closure stage, in situ reporter) PMID:1363225; (embryonic stage 14, RNA in situ) PMID:3077351; 14 more
- betaTub85D (beta-Tubulin at 85D): (embryonic stage 13, RNA in situ) PMID:19253394; (embryonic stage 12, RNA in situ) PMID:19253394; 2 more
- bin (biniou): (embryonic stage 11, RNA in situ) PMID:19217429
- C3G (C3G guanyl-nucleotide exchange factor): (embryonic stage, RNA in situ) PMID:20209136
- caup (caupolican): (embryonic stage 12, immunohistochemistry) PMID:21811416
- Cdc42 (Cell division cycle 42): (embryonic stage 11, northern) PMID:7958857; (embryonic stage 12, northern) PMID:7958857; 1 more
- Ced-12 (Ced-12): (embryonic stage 11, RNA in situ) PMID:18163987; (embryonic stage 12, RNA in situ) PMID:18163987
- Cf2 (Chorion factor 2): (embryonic stage 12, immunohistochemistry) PMID:12204268; (embryonic stage 13, immunohistochemistry) PMID:12204268; 1 more
- CHES-1-like (Checkpoint suppressor 1-like): (embryonic stage 11, RNA in situ) PMID:14745961
- Con (Connectin): (embryonic stage 14, RNA in situ) PMID:1363542; (embryonic stage 12, RNA in situ) PMID:1363542; 3 more
- Crk (Crk oncogene): (embryonic stage 13, northern) PMID:10072777
- dock (dreadlocks): (embryonic stage 14, immunohistochemistry) PMID:22992459
- Dr (Drop): (embryonic stage 11, northern) PMID:8887329; (embryonic stage 14, northern) PMID:7556942; 12 more
- FoxL1 (Forkhead box L1): (embryonic stage 12, RNA in situ) PMID:27618755; (embryonic stage 13, RNA in situ) PMID:27618755; 1 more
- frac (faulty attraction): (embryonic stage 13, RNA in situ) PMID:21471368; (embryonic stage 14, RNA in situ) PMID:21471368; 1 more
- Gdh (Glutamate dehydrogenase): (embryonic stage 11, RNA in situ) PMID:10992165; (embryonic stage 9, immunohistochemistry) PMID:10992165; 5 more
- GEFmeso (Guanine nucleotide exchange factor in mesoderm): (embryonic stage 11, RNA in situ) PMID:16581976
- glob1 (globin 1): (embryonic stage 8, immunohistochemistry) PMID:26426154; (embryonic stage 9, immunohistochemistry) PMID:26426154; 6 more
- GluRIIA (Glutamate receptor IIA): (dorsal closure stage, RNA in situ) PMID:8589428; (embryonic stage 16, RNA in situ) PMID:8589428; 5 more
- hbs (hibris): (embryonic stage 12, immunohistochemistry) PMID:11684662; (embryonic stage 11, RNA in situ) PMID:11684662; 4 more
- HLH54F (HLH54F): (embryonic stage, northern) PMID:9486535
- how (held out wings): (embryonic stage 12, RNA in situ) PMID:9118803
- hry (hairy): (embryonic stage 13, immunohistochemistry) PMID:2612375; (embryonic stage 14, immunohistochemistry) PMID:2612375; 2 more
- htl (heartless): (embryonic stage 9, RNA in situ) PMID:8330538
- Itpr (Inositol 1,4,5,-trisphosphate receptor): (embryonic stage 13, immunohistochemistry) PMID:7556937
- jeb (jelly belly): (embryonic stage 9, RNA in situ) PMID:11701128; (embryonic stage 12, in situ reporter) PMID:11701128; 8 more
- kirre (kin of irre): (embryonic stage 16, in situ reporter) PMID:9486795; (embryonic stage 14, in situ reporter) PMID:9486795; 6 more
- kn (knot): (embryonic stage 10, immunohistochemistry) PMID:20056681
- LanA (Laminin A): (embryonic stage, RNA in situ) PMID:2808533
- LanB1 (LanB1): (embryonic stage, RNA in situ) PMID:2808533
- LanB2 (Laminin B2): (embryonic stage, RNA in situ) PMID:2808533
- lmd (lame duck): (embryonic stage 12, RNA in situ) PMID:11714674; (embryonic stage 13, RNA in situ) PMID:11714674; 4 more
- lms (lateral muscles scarcer): (embryonic stage 11, RNA in situ) PMID:21179520
- mbc (myoblast city): (embryonic stage 13, northern) PMID:9245788; (embryonic stage 14, northern) PMID:9245788; 1 more
- Mef2 (Myocyte enhancer factor 2): (embryonic stage 16, RNA in situ) PMID:8052612; (embryonic stage 13, RNA in situ) PMID:8052612; 29 more
- Mhc (Myosin heavy chain): (embryonic stage, RNA in situ) PMID:1913825
- Mhcl (Myosin heavy chain-like): (embryonic stage 14, RNA in situ) PMID:23246571; (embryonic stage 12, RNA in situ) PMID:23246571; 2 more
- mir-1 (mir-1 stem loop): (embryonic stage 15, RNA in situ) PMID:16166373; (embryonic stage 11, RNA in situ) PMID:16166373
- mir-92b (mir-92b stem loop): (embryonic stage 14, RNA in situ) PMID:22899845; (embryonic stage 15, RNA in situ) PMID:22899845
- Mlp60A (Muscle LIM protein at 60A): (embryonic stage 15, northern) PMID:8794860; (embryonic stage 17, RNA in situ) PMID:7954791; 7 more
- Mlp84B (Muscle LIM protein at 84B): (embryonic stage 15, northern) PMID:8794860; (embryonic stage 16, northern) PMID:8794860; 2 more
- mod (modulo): (embryonic stage 15, immunohistochemistry) PMID:1425581
- mri (mrityu): (embryonic stage 11, RNA in situ) PMID:17486548; (embryonic stage 10, RNA in situ) PMID:17486548
- nau (nautilus): (embryonic stage, RNA in situ) PMID:1913825
- NdufA3 (NADH:ubiquinone oxidoreductase subunit A3): (embryonic stage 10, RNA in situ) PMID:36968202; (embryonic stage 7, RNA in situ) PMID:36968202; 6 more
- NetB (Netrin-B): (embryonic stage, RNA in situ) PMID:8780645; (embryonic stage, immunohistochemistry) PMID:8780646
- org-1 (optomotor-blind-related-gene-1): (embryonic stage 10, in situ reporter) PMID:22318630; (embryonic stage 10, immunohistochemistry) PMID:22318630; 2 more
- Poxm (Pox meso): (embryonic stage, immunohistochemistry) PMID:2573516
- Rac1 (Rac1): (embryonic stage 12, northern) PMID:7958857; (embryonic stage 10, northern) PMID:7958857; 1 more
- Rac2 (Rac2): (embryonic stage 12, RNA in situ) PMID:9197407; (embryonic stage 13, RNA in situ) PMID:9197407
- RasGAP1 (Ras GTPase activating protein 1): (embryonic stage 12, in situ reporter) PMID:17915206; (embryonic stage 14, in situ reporter) PMID:17915206; 3 more
- rols (rolling pebbles): (embryonic stage 12, RNA in situ) PMID:16169193; (embryonic stage 12, in situ reporter); 4 more
- rst (roughest): (embryonic stage, in situ reporter)
- sd (scalloped): (embryonic stage 14, immunohistochemistry) PMID:23389965
- sim (single-minded): (embryonic stage, RNA in situ) PMID:7873405; (embryonic stage, immunohistochemistry) PMID:7873405
- sing (singles bar): (embryonic stage 12, RNA in situ) PMID:17537424; (embryonic stage 11, RNA in situ) PMID:17537424; 1 more
- slou (slouch): (embryonic stage, immunohistochemistry) PMID:1980118
- sls (sallimus): (embryonic stage 16, RNA in situ) PMID:10629221; (embryonic stage 16, RNA in situ) PMID:9548712; 22 more
- sns (sticks and stones): (embryonic stage 14, immunohistochemistry) PMID:10859168; (embryonic stage 12, RNA in situ) PMID:10859168; 7 more
- Socs36E (Suppressor of cytokine signaling at 36E): (embryonic stage 11, in situ reporter) PMID:19217429
- Swip-1 (Swiprosin-1): (embryonic stage 12, immunohistochemistry) PMID:21896648; (embryonic stage 11, immunohistochemistry) PMID:21896648; 1 more
- tant (tantalus): (embryonic stage 12, RNA in situ) PMID:11397012; (embryonic stage 11, RNA in situ) PMID:11397012; 2 more
- Tm2 (Tropomyosin 2): (embryonic stage 13, RNA in situ) PMID:8405675
- tok (tolkin): (embryonic stage 17, northern) PMID:7813777; (embryonic stage 15, northern) PMID:7813777; 5 more
- Tre1 (Trapped in endoderm 1): (embryonic stage 9, RNA in situ) PMID:14691551
- tsh (teashirt): (embryonic stage, in situ reporter) PMID:1846092; (embryonic stage, RNA in situ) PMID:1846092
- Ubx (Ultrabithorax): (embryonic stage, RNA in situ) PMID:1454531
- Vrp1 (Verprolin 1): (embryonic stage 12, RNA in situ) PMID:20701765; (embryonic stage 14, RNA in situ) PMID:20701765; 1 more
- Wnt10 (Wnt oncogene analog 10): (embryonic stage 11, RNA in situ) PMID:11335117; (embryonic stage 13, RNA in situ) PMID:11335117; 1 more
- Wnt5 (Wnt oncogene analog 5): (embryonic stage 12, immunohistochemistry) PMID:22403643; (embryonic stage 12, RNA in situ) PMID:22403643
